Organism: Gallus gallus
Source: Gene Ontology annotations
Aspect: molecular function
Evidence codes: IBA biological aspect of ancestor; IEA electronic annotation

Genes annotated directly (2):
- FEN1 (flap structure-specific endonuclease 1): enables, IBA; IEA
- RNASEH1 (ribonuclease H1): enables, IEA; IBA

Genes annotated directly: enables, IEA (92):
A0A3Q2U0F1, A0A3Q2UC66, A0A3Q2UIC2, A0A3Q2UPW6, A0A3Q3A7P9, A0A8V0X0A7, A0A8V0X4S9, A0A8V0X712, A0A8V0X8N3, A0A8V0X900, A0A8V0X9I4, A0A8V0XBZ3, A0A8V0XDV3, A0A8V0XFW7, A0A8V0XIR6, A0A8V0XJ57, A0A8V0XJ92, A0A8V0XNF0, A0A8V0XSC3, A0A8V0XSX5, A0A8V0XT67, A0A8V0XUB8, A0A8V0XUQ8, A0A8V0XUS9, A0A8V0XVL7,
A0A8V0XW86, A0A8V0XZV9, A0A8V0Y0T7, A0A8V0Y419, A0A8V0Y5Q5, A0A8V0Y6P3, A0A8V0Y8C3, A0A8V0Y8W2, A0A8V0Y990, A0A8V0Y9X3, A0A8V0Y9Z3, A0A8V0YA78, A0A8V0YAC2, A0A8V0YBF1, A0A8V0YBT5, A0A8V0YBU9, A0A8V0YBX1, A0A8V0YC97, A0A8V0YDQ5, A0A8V0YE32, A0A8V0YEQ8, A0A8V0YER3, A0A8V0YET1, A0A8V0YEU7, A0A8V0YEY6,
A0A8V0YFA1, A0A8V0YG67, A0A8V0YGL4, A0A8V0YHB8, A0A8V0YHQ2, A0A8V0YHQ8, A0A8V0YIQ4, A0A8V0YIS7, A0A8V0YIX1, A0A8V0YJC3, A0A8V0YK31, A0A8V0YK73, A0A8V0YKF4, A0A8V0YKI3, A0A8V0YL38, A0A8V0YLS2, A0A8V0YLT9, A0A8V0YLW0, A0A8V0YLZ0, A0A8V0YN99, A0A8V0YNI9, A0A8V0YNX5, A0A8V0YQW0, A0A8V0YQY6, A0A8V0Z880,
A0A8V0ZIJ1, A0A8V0ZP17, A0A8V0ZUX4, A0A8V0ZV91, A0A8V1A2Z1, A0A8V1AAV0, A0A8V1ABY7, A0A8V1AI46, LOC107052718, LOC107055329, LOC112530482, LOC121107320, LOC121108214, LOC121109412, LOC121110417, LOC124417894, LOC770705

GO term: RNA-DNA hybrid ribonuclease activity
Catalysis of the endonucleolytic cleavage of RNA in RNA-DNA hybrids to 5'-phosphomonoesters.
Identifier: GO:0004523
Synonyms: calf thymus ribonuclease H activity; ribonuclease H activity; RNase H activity
Parent terms: is a RNA endonuclease activity producing 5'-phosphomonoesters, hydrolytic mechanism
